mRNA 3'-UTR AU-rich region binding
Candida albicans SC5314, Gene Ontology annotations

Binding to a region containing frequent adenine and uridine bases within the 3' untranslated region of a mRNA molecule or in pre-mRNA intron. The ARE-binding element consensus is UUAUUUAUU. ARE-binding proteins control the stability and/or translation of mRNAs.

Identifier: GO:0035925
Synonyms: adenylate/uridylate-rich element binding; mRNA 3'-UTR adenylate/uridylate-rich element binding
Parent terms: is a mRNA 3'-UTR binding
Aspect: molecular function
Evidence codes: IBA biological aspect of ancestor; IEA electronic annotation

Genes annotated directly (1):
- CAALFM_C603380WA (uncharacterized protein): enables, IEA; IBA

Genes annotated directly: enables, IBA (4):
- CAALFM_C106540CA (exosome non-catalytic core subunit)
- CAALFM_C209160WA (exosome non-catalytic core subunit)
- RRP42 (exosome non-catalytic core subunit)
- ZTA1
